Organism: Homo sapiens
Source: Enrichr library Rummagene signatures
Set type: gene sets mined from supplementary tables of open-access papers
Resource: https://rummagene.com/

Labelled down (183):
AADAT, AASS, ABCA8, ACADL, ACSM3, ADGRG7, ADH1A, ADH1B, ADH1C, ADH4, ADRA1A, AFM, AKR1D1, ALDH6A1, ALDOB, ANXA10, APOA5, APOF, ASPA, ATF5, AVPR1A, BBOX1, BCHE, BCO2, C6,
C7, C8A, C9, CD209, CEBPD, CFHR3, CFHR4, CLEC1B, CLEC4G, CLRN3, CLTRN, CNDP1, CNTN3, CPEB3, CRHBP, CRP, CTH, CXCL1, CXCL12, CXCL14, CXCL2, CXCL3, CYP1A2, CYP26A1, CYP2A13,
CYP2A6, CYP2A7, CYP2B6, CYP2C18, CYP2C19, CYP2C9, CYP2E1, CYP39A1, CYP3A43, CYP3A5, CYP4A11, CYP4A22, CYP8B1, DCN, DMGDH, DNAJC12, DNASE1L3, ECM1, EGR1, EGR2, EPB41L4B, EPHB1, ESR1, EXPH5, F9,
FBP1, FCN1, FCN2, FOS, FOSB, FTCD, FXYD1, G6PC1, GADD45B, GHR, GLS2, GLYAT, GNMT, GPM6A, GREM2, GSPT2, GSTZ1, GYS2, HAL, HAMP, HAO2, HBB, HBD, HGF, HGFAC,
HHIP, HPD, HPGD, HSD11B1, IDO2, IGF1, IGFALS, IGFBP3, IL1RAP, KBTBD11, KCND3, KCNN2, KMO, LCAT, LECT2, LIFR, LY6E, LYVE1, MAN1C1, MARCO, MASP2, MBNL2, MCC, MFAP3L, MFSD2A,
MME, MOGAT2, MT1X, MT2A, NAMPT, NAT1, NAT2, NR5A2, OAT, OIT3, PBLD, PCK1, PDGFRA, PGLYRP2, PHLDA1, PLAC8, PLG, PLIN1, PPID, PRG4, PZP, RCAN1, RDH16, RETREG1, RND3,
RSPO3, S100A8, SDS, SERPINE1, SLC10A1, SLC1A1, SLC1A2, SLC22A1, SLC25A47, SLC38A4, SLC3A1, SLC7A2, SLCO1B1, SLCO1B3, SLCO1B7, SMIM24, SOCS2, SORL1, SPIDR, SPP2, SRD5A2, SRPX, SULT1E1, TCIM, THRSP,
TJP2, TMEM45A, TSLP, TTC36, TUBE1, VNN1, WDR72, ZG16

Set: PMC9186757-aging-14-204093-s002.xlsx-GSE112790 DOWN-down-regulated Genes In GSE112790
Study: PMC9186757, GSE112790
